Organism: Homo sapiens
Source: Gene Ontology annotations
Aspect: molecular function
Evidence codes: IBA biological aspect of ancestor; IDA direct assay; IEA electronic annotation; IGI genetic interaction; IMP mutant phenotype; TAS traceable author statement

Genes annotated directly (2):
- COX10 (cytochrome c oxidase assembly factor heme A:farnesyltransferase COX10): enables, IGI with SGD:S000006093 PMID:8078902; TAS PMID:8078902
- GGPS1: enables, IDA PMID:10026212; IMP PMID:32403198; IDA PMID:9741684; IEA; 1 more

GO term: geranylgeranyl diphosphate synthase activity
Catalysis of the reaction: (2E,6E)-farnesyl diphosphate + isopentenyl diphosphate = (2E,6E,10E)-geranylgeranyl diphosphate + diphosphate.
Identifier: GO:0004311
Synonyms: farnesyltranstransferase activity; geranylgeranyl pyrophosphate synthase activity; geranylgeranyl pyrophosphate synthetase activity; geranylgeranyl-diphosphate synthase activity; geranylgeranyl-PP synthetase activity
Parent terms: is a prenyl diphosphate synthase activity
